# PKB-mediated events

Organism: Homo sapiens
Source: Harmonizome dataset Reactome Pathways 2014
Set type: pathway

Genes (28):
AKT2, CAB39, CAB39L, EEF2K, EIF4B, EIF4E, EIF4EBP1, EIF4G1, MLST8, MTOR, PDE3B, PPM1A, PRKAA1, PRKAA2, PRKAB1, PRKAB2, PRKAG1, PRKAG2, PRKAG3, RHEB, RPS6, RPS6KB1, RPTOR, STK11, STRADA,
STRADB, TSC1, TSC2

Link: http://www.reactome.org/PathwayBrowser/#/R-HSA-109703
